# G protein-coupled UDP receptor activity

Organism: Bos taurus
Source: Gene Ontology annotations
Aspect: molecular function
Evidence codes: IBA biological aspect of ancestor; IEA electronic annotation

Combining with a nucleotide and transmitting the signal to a heterotrimeric G-protein complex to initiate a change in cell activity, activated by UDP.

Genes annotated directly (1):
- P2RY6 (pyrimidinergic receptor P2Y6): enables, IBA; IEA

Identifier: GO:0045029
Parent terms: is a G protein-coupled pyrimidinergic nucleotide receptor activity
